endomembrane system organization
Mus musculus, Gene Ontology annotations

A process that is carried out at the cellular level which results in the assembly, arrangement of constituent parts, or disassembly of the endomembrane system.

Identifier: GO:0010256
Synonyms: endomembrane organization; endomembrane system organisation
Parent terms: is a cellular component organization
Child terms with annotated genes: nuclear envelope organization (57); plasma membrane organization (144); endoplasmic reticulum organization (92); Golgi organization (124); endosome organization (77); secretory granule organization (86); synaptic vesicle membrane organization (22)
Aspect: biological process
Further genes annotated only to more specific terms: 540
Evidence codes: IBA biological aspect of ancestor; IEA electronic annotation; ISO sequence orthology; ISS sequence or structural similarity

Genes annotated directly (6):
- Arfgef1 (ARF guanine nucleotide exchange factor 1): involved in, ISS; IEA; ISO
- Arfgef2 (ARF guanine nucleotide exchange factor 2): involved in, ISS; IEA; ISO
- Hook1 (hook microtubule tethering protein 1): involved in, IEA
- Hook2 (hook microtubule tethering protein 2): involved in, IEA
- Sec23ip (Sec23 interacting protein): involved in, IEA
- Vmp1 (vacuole membrane protein 1): involved in, IBA
